Gene set: PMC5517784 F5
Species: Homo sapiens
Database: Enrichr library PFOCR Pathways 2023
Study: PMC5517784
Set type: genes read from a pathway figure of a published paper
Resource: https://pfocr.wikipathways.org/

Genes (10):
- FLNB (filamin B)
- GAPDH-PS15
- HADH (hydroxyacyl-CoA dehydrogenase)
- GPI (glucose-6-phosphate isomerase)
- PIGQ (phosphatidylinositol glycan anchor biosynthesis class Q)
- OGDH (oxoglutarate dehydrogenase)
- CS (citrate synthase)
- MDH2 (malate dehydrogenase 2)
- GAPDH (glyceraldehyde-3-phosphate dehydrogenase)
- FH (fumarate hydratase)
